# ruffle assembly

Organism: Sus scrofa
Source: Gene Ontology annotations
Aspect: biological process
Evidence codes: IBA biological aspect of ancestor; IEA electronic annotation; ISS sequence or structural similarity

The aggregation, arrangement and bonding together of a set of components to form a ruffle, a projection at the leading edge of a crawling cell; the protrusions are supported by a microfilament meshwork. The formation of ruffles (also called membrane ruffling) is thought to be controlled by a group of enzymes known as Rho GTPases, specifically RhoA, Rac1 and cdc42.

Genes annotated directly (4):
- ARF6 (ADP ribosylation factor 6): involved in, IEA
- PIP5K1A (phosphatidylinositol-4-phosphate 5-kinase type 1 alpha): involved in, IEA
- AIF1 (allograft inflammatory factor 1): involved in, IBA; ISS
- BAG4 (BAG cochaperone 4): involved in, IEA

Identifier: GO:0097178
Synonyms: membrane ruffle formation; membrane ruffling
Parent terms: is a ruffle organization; is a plasma membrane bounded cell projection assembly
